Organism: Homo sapiens
Source: Probes & Drugs

Targets (5):
- AXL (AXL receptor tyrosine kinase): biochemical pActivity 8.03
- FLT3 (fms related receptor tyrosine kinase 3): inhibitor; biochemical pActivity 9.4
- JAK2 (Janus kinase 2): biochemical pActivity 6.26
- KIT (KIT proto-oncogene, receptor tyrosine kinase): biochemical pActivity 8.42
- MERTK (MER proto-oncogene, tyrosine kinase): inhibitor; biochemical pActivity 9.0

Compound: denfivontinib
